# apoptotic process involved in endocardial cushion morphogenesis (GO:0003277)

Organism: Homo sapiens
Source: miEAA, GO Annotations indirect mature

microRNAs (1):
- hsa-let-7i-5p
